Organism: Rattus norvegicus
Source: Rat Genome Database disease ontology annotations
Evidence codes: ISO sequence orthology

Genes annotated directly (1):
- B4gat1 (beta-1,4-glucuronyltransferase 1): ISO from OMIM; ISO from ClinVar PMID:25741868

Disease: congenital muscular dystrophy-dystroglycanopathy type A13
A congenital muscular dystrophy-dystroglycanopathy type A that has material basis in homozygous or compound heterozygous mutation in B4GAT1 on 11q13.2.
Identifier: DOID:0111238
Synonyms: congenital muscular dystrophy-dystroglycanopathy with brain and eye anomalies type A13; MDDGA13; muscular dystrophy-dystroglycanopathy (congenital with brain and eye anomalies), Type A, 13; Walker-Warburg syndrome or muscle-eye-brain disease, B3GNT1-related; Walker-Warburg syndrome or muscle-eye-brain disease, B4GAT1-related; Walker-Warburg syndrome or muscle-eye-brain disease, B4GNT1-related
Parent terms: is a congenital muscular dystrophy-dystroglycanopathy type A
